Organism: Xenopus tropicalis
Source: Alliance of Genome Resources disease annotations
Evidence codes: IEA electronic annotation

Associated genes (1):
- slc39a8 (solute carrier family 39 (zinc transporter), member 8): implicated via orthology, IEA based on SLC39A8 (Hsa)

Disease: congenital disorder of glycosylation type IIn
A congenital disorder of glycosylation type II that has material basis in an autosomal recessive mutation of the SLC39A8 gene on chromosome 4q24.
Identifier: DOID:0070266
Synonyms: carbohydrate deficient glycoprotein syndrome type IIn; CDG2N; CDG IIn; CDGIIn; CDG syndrome type IIn; congenital disorder of glycosylation type 2N
Parent terms: is a congenital disorder of glycosylation type II; is a autosomal recessive disease
